positive regulation of stem cell differentiation
Homo sapiens, Harmonizome dataset GO Biological Process Annotations 2025

Any process that activates or increases the frequency, rate or extent of stem cell differentiation. (Gene Ontology, GO_2000738)

Link: http://amigo.geneontology.org/amigo/term/GO:2000738
Set type: biological process
Association: gene-biological process associations from curated gene annotations
Measurement: association by literature curation

Genes (20):
PTN, SIRT6, TACSTD2, SOX9, TBX5, HOXB4, TCF15, LTBP3, RBM24, TGFB2, SOX6, NR6A1, MTCH2, NKX2-5, DHX36, NUDT21, FOXC1, SP7, SOX5, NR5A2
